# UDP biosynthetic process

Organism: Homo sapiens
Source: Gene Ontology annotations
Aspect: biological process
Evidence codes: IBA biological aspect of ancestor; IDA direct assay; IEA electronic annotation

The chemical reactions and pathways resulting in the formation of UDP, uridine (5'-)diphosphate.

Genes annotated directly (5):
- AK9 (adenylate kinase 9): involved in, IBA
- CAD (carbamoyl-phosphate synthetase 2, aspartate transcarbamylase, and dihydroorotase): acts upstream of or within, IDA PMID:25678555 | involved in, IDA PMID:25678555
- CMPK1 (cytidine/uridine monophosphate kinase 1): acts upstream of or within, IDA PMID:11912132 | involved in, IDA PMID:11912132; IBA
- DHODH (dihydroorotate dehydrogenase (quinone)): involved in, IEA
- UMPS (uridine monophosphate synthetase): involved in, IEA

Identifier: GO:0006225
Synonyms: UDP anabolism; UDP biosynthesis; UDP formation; UDP synthesis
Parent terms: is a pyrimidine ribonucleoside diphosphate biosynthetic process; is a pyrimidine ribonucleotide biosynthetic process; is a UDP metabolic process
